Organism: Homo sapiens
Source: miEAA, NPInter mature

microRNAs (20):
hsa-miR-106a-3p, hsa-miR-106b-3p, hsa-miR-20b-3p, hsa-miR-212-5p, hsa-miR-302a-3p, hsa-miR-302b-3p, hsa-miR-302d-3p, hsa-miR-302e, hsa-miR-372-3p, hsa-miR-373-3p, hsa-miR-4735-5p, hsa-miR-519d-3p, hsa-miR-520a-5p, hsa-miR-520b-3p, hsa-miR-520c-3p, hsa-miR-520d-5p, hsa-miR-520e-3p, hsa-miR-520f-3p, hsa-miR-526b-3p, hsa-miR-93-3p

microRNA set: NONHSAG020347
